GLB1L3
Homo sapiens, miEAA, miRTarBase mature

microRNAs (24):
hsa-miR-10a-5p, hsa-miR-10b-5p, hsa-miR-1227-3p, hsa-miR-1273c, hsa-miR-16-5p, hsa-miR-185-5p, hsa-miR-3609, hsa-miR-4252, hsa-miR-4486, hsa-miR-4649-5p, hsa-miR-4793-3p, hsa-miR-508-5p, hsa-miR-520g-3p, hsa-miR-520h, hsa-miR-548ah-5p, hsa-miR-550b-2-5p, hsa-miR-6512-3p, hsa-miR-661, hsa-miR-6720-5p, hsa-miR-6729-5p, hsa-miR-6849-3p, hsa-miR-766-3p, hsa-miR-7703, hsa-miR-939-3p
